Relations of Homo sapiens MRPL48 in curated interaction databases, through Pathway Commons

MRPL48 interacts with AARS2 (BioGRID) [PMID 34079125]; ACAD9 (BioGRID) [PMID 32877691]; AP4M1 (IntAct/BioGRID) [PMID 26496610]; APP (BioGRID) [PMID 21832049]; ARGLU1 (IntAct) [PMID 30698747]; ATAD3A (IntAct) [PMID 22453275]; ATG16L1 (BioGRID) [PMID 30196744]; AUH (BioGRID) [PMID 32877691]; AURKAIP1 (IntAct/BioGRID) [PMID 29568061, 32737313]; BCAR1 (BioGRID) [PMID 33001583]; BTRC (BioGRID) [PMID 25900982]; C1QBP (BioGRID) [PMID 32877691]; CBX1 (IntAct/BioGRID) [PMID 26496610]; CCDC90B (BioGRID) [PMID 32877691]; CDC14B (BioGRID) [PMID 27432908]; CHCHD1 (IntAct/BioGRID) [PMID 32737313, 32877691]; CLPP (BioGRID) [PMID 31056398, 32628020]; CMC1 (IntAct) [PMID 23260140]; COX14 (IntAct) [PMID 23260140]; COX8A (BioGRID) [PMID 34079125]; CRK (IntAct/BioGRID) [PMID 26496610]; CS (BioGRID) [PMID 32877691, 34079125]; DAP3 (IntAct) [PMID 32737313]; DDX28 (BioGRID) [PMID 32877691]; DNAJC15 (BioGRID) [PMID 33957083].
MRPL48 interacts with DNAJC28 (BioGRID) [PMID 33957083]; EMC1 (BioGRID) [PMID 27342126]; EXD2 (BioGRID) [PMID 32877691]; EXOSC2 (BioGRID) [PMID 15231747]; EXOSC4 (IntAct/BioGRID) [PMID 26496610]; FAHD1 (BioGRID) [PMID 33961781]; FASTKD2 (BioGRID) [PMID 32877691]; FASTKD5 (BioGRID) [PMID 32877691]; FBXW7 (BioGRID) [PMID 33658012]; FHIP2B (IntAct) [PMID 34882091]; FOCAD (BioGRID) [PMID 35831314]; GADD45GIP1 (IntAct/BioGRID) [PMID 25278503, 28892042, 32737313, 33961781]; GATD3 (BioGRID) [PMID 32877691]; GFM1 (IntAct/BioGRID) [PMID 32737313, 32877691]; GRSF1 (BioGRID) [PMID 23473034, 29395067, 32877691]; H1-6 (BioGRID) [PMID 33961781]; H1-7 (BioGRID) [PMID 33961781]; H2AC11 (BioGRID) [PMID 33961781]; H2AC13 (BioGRID) [PMID 33961781]; H2AC15 (BioGRID) [PMID 33961781]; H2AC16 (BioGRID) [PMID 33961781]; H2AC17 (BioGRID) [PMID 33961781]; H2AC4 (BioGRID) [PMID 33961781]; H2AC8 (BioGRID) [PMID 33961781]; H2BC21 (BioGRID) [PMID 35271311].
MRPL48 interacts with HINT2 (BioGRID) [PMID 32877691]; HNF4A (BIND) [PMID 14988562]; HNRNPA1 (BioGRID) [PMID 25324306]; HNRNPU (BioGRID) [PMID 22939629]; HSCB (BioGRID) [PMID 33957083]; HSPD1 (IntAct/BioGRID) [PMID 29568061]; IGF2BP1 (BioGRID) [PMID 35271311]; IMMP2L (IntAct/BioGRID) [PMID 31617661]; KIF14 (BioGRID) [PMID 31586073]; KIF2A (BioGRID) [PMID 35831314]; LARP7 (BioGRID) [PMID 29845934]; LIN28A (BioGRID) [PMID 33961781]; LRPPRC (BioGRID) [PMID 32877691]; LSM14A (BioGRID) [PMID 35271311]; LSM8 (BioGRID) [PMID 15231747]; LTN1 (BioGRID) [PMID 29540532]; MALSU1 (IntAct/BioGRID) [PMID 28892042, 33961781]; MAPT (IntAct) [PMID 35063084]; MCUB (BioGRID) [PMID 32877691]; MDH2 (BioGRID) [PMID 32877691]; MEPCE (BioGRID) [PMID 29845934]; METTL15 (BioGRID) [PMID 32877691]; METTL17 (BioGRID) [PMID 32877691]; MGST3 (IntAct) [PMID 29568061]; MIEF1 (IntAct) [PMID 28892042].
MRPL48 interacts with MRM1 (BioGRID) [PMID 29568061]; MRPL10 (IntAct/BioGRID) [PMID 25278503, 28514442, 28892042, 32737313, 33961781]; MRPL11 (IntAct/BioGRID) [PMID 25278503, 28892042, 32737313, 32877691]; MRPL12 (IntAct/BioGRID) [PMID 28514442, 32737313, 33961781]; MRPL13 (IntAct/BioGRID) [PMID 25278503, 28892042, 32737313, 33961781]; MRPL14 (IntAct/BioGRID) [PMID 25278503, 28892042, 32737313, 35831314]; MRPL15 (IntAct) [PMID 25278503, 28892042, 32737313]; MRPL16 (IntAct) [PMID 25278503, 28892042, 32737313]; MRPL17 (IntAct) [PMID 25278503, 28892042, 32737313]; MRPL18 (IntAct/BioGRID) [PMID 25278503, 28892042, 33961781]; MRPL19 (IntAct) [PMID 25278503, 28892042, 32737313]; MRPL2 (IntAct/BioGRID) [PMID 25278503, 28892042, 32737313, 33961781]; MRPL20 (IntAct) [PMID 25278503, 28892042, 32737313]; MRPL21 (IntAct) [PMID 25278503, 28892042, 32737313]; MRPL22 (IntAct) [PMID 25278503, 28892042]; MRPL23 (IntAct/BioGRID) [PMID 25278503, 28892042, 32737313, 33961781]; MRPL24 (IntAct) [PMID 25278503, 28892042, 32737313]; MRPL27 (IntAct/BioGRID) [PMID 25278503, 28892042, 32737313, 33961781]; MRPL28 (IntAct/BioGRID) [PMID 25278503, 28892042, 32737313, 33961781]; MRPL3 (IntAct) [PMID 25278503, 28892042, 32737313]; MRPL30 (IntAct/BioGRID) [PMID 25278503, 28892042, 32737313, 33961781]; MRPL32 (IntAct) [PMID 25278503, 28892042, 32737313]; MRPL33 (IntAct) [PMID 25278503, 28892042, 32737313]; MRPL34 (IntAct) [PMID 25278503, 28892042, 32737313]; MRPL35 (IntAct/BioGRID) [PMID 25278503, 28514442, 28892042, 32737313].
MRPL48 interacts with MRPL36 (IntAct) [PMID 25278503, 28892042, 32737313]; MRPL37 (IntAct/BioGRID) [PMID 25278503, 28892042, 32737313, 33961781]; MRPL38 (IntAct) [PMID 25278503, 28892042, 32737313]; MRPL39 (IntAct/BioGRID) [PMID 25278503, 26186194, 28514442, 28892042, 32737313, 33961781]; MRPL4 (IntAct/BioGRID) [PMID 25278503, 26186194, 28514442, 28892042, 32737313, 33961781]; MRPL40 (IntAct/BioGRID) [PMID 23260140, 25278503, 28892042, 32737313, 35831314]; MRPL41 (IntAct/BioGRID) [PMID 25278503, 28514442, 28892042, 32737313, 33961781]; MRPL42 (IntAct/BioGRID) [PMID 25278503, 28514442, 28892042, 32737313, 33961781]; MRPL43 (IntAct) [PMID 25278503, 28892042, 32737313]; MRPL44 (IntAct) [PMID 25278503, 28892042, 32737313]; MRPL45 (IntAct) [PMID 25278503, 28892042, 32737313]; MRPL46 (IntAct/BioGRID) [PMID 23260140, 25278503, 26186194, 28514442, 28892042, 32737313 and 2 more]; MRPL47 (IntAct/BioGRID) [PMID 25278503, 26186194, 28514442, 28892042, 32737313, 33961781]; MRPL49 (IntAct) [PMID 25278503, 28892042, 32737313]; MRPL50 (IntAct/BioGRID) [PMID 25278503, 26496610, 28514442, 28892042, 32737313, 33961781]; MRPL51 (IntAct/BioGRID) [PMID 25278503, 28892042, 32737313, 33961781]; MRPL52 (IntAct/BioGRID) [PMID 25278503, 28892042, 33961781]; MRPL53 (IntAct/BioGRID) [PMID 25278503, 28892042, 32737313, 33961781]; MRPL54 (IntAct/BioGRID) [PMID 28892042, 32737313, 35831314]; MRPL55 (IntAct/BioGRID) [PMID 26344197, 28892042, 32737313]; MRPL57 (IntAct) [PMID 25278503, 28892042, 32737313]; MRPL58 (IntAct/BioGRID) [PMID 20186120, 25278503, 28892042, 32737313, 32877691]; MRPL9 (IntAct/BioGRID) [PMID 25278503, 26344197, 26496610, 28892042, 32737313]; MRPS10 (IntAct) [PMID 32737313]; MRPS11 (IntAct) [PMID 32737313].
MRPL48 interacts with MRPS12 (IntAct/BioGRID) [PMID 32737313, 32877691]; MRPS14 (IntAct) [PMID 32737313]; MRPS15 (IntAct) [PMID 32737313]; MRPS16 (IntAct) [PMID 32737313]; MRPS17 (IntAct) [PMID 32737313]; MRPS18A (IntAct) [PMID 25278503, 28892042, 32737313]; MRPS18B (IntAct) [PMID 32737313]; MRPS18C (IntAct) [PMID 32737313]; MRPS2 (IntAct) [PMID 32737313]; MRPS21 (IntAct) [PMID 32737313]; MRPS22 (IntAct) [PMID 32737313]; MRPS23 (IntAct) [PMID 32737313]; MRPS24 (IntAct) [PMID 32737313]; MRPS25 (IntAct) [PMID 32737313]; MRPS26 (IntAct/BioGRID) [PMID 32737313, 32877691]; MRPS27 (IntAct) [PMID 32737313]; MRPS28 (IntAct) [PMID 32737313]; MRPS30 (IntAct/BioGRID) [PMID 25278503, 26186194, 28514442, 28892042, 32737313, 33961781]; MRPS31 (IntAct) [PMID 32737313]; MRPS33 (IntAct) [PMID 32737313]; MRPS34 (IntAct) [PMID 32737313]; MRPS35 (IntAct) [PMID 32737313]; MRPS5 (IntAct) [PMID 32737313]; MRPS6 (IntAct) [PMID 32737313]; MRPS7 (IntAct) [PMID 32737313].
MRPL48 interacts with MRPS9 (IntAct) [PMID 32737313]; MRRF (BioGRID) [PMID 32877691]; MT-CO1 (IntAct) [PMID 23260140]; MTERF3 (BioGRID) [PMID 32877691]; MTG2 (BioGRID) [PMID 32877691]; MTIF2 (BioGRID) [PMID 32877691]; MTIF3 (BioGRID) [PMID 32877691]; MTNAP1 (BioGRID) [PMID 32877691]; MTRES1 (BioGRID) [PMID 32877691]; MTRF1 (BioGRID) [PMID 32877691]; MTRF1L (BioGRID) [PMID 32877691]; MTRFR (BioGRID) [PMID 32877691]; MYCN (BioGRID) [PMID 35013218]; NDUFAB1 (IntAct) [PMID 28892042]; NEIL1 (BioGRID) [PMID 33961781]; NFX1 (BioGRID) [PMID 31059266]; NGRN (BioGRID) [PMID 32877691]; NIFK (IntAct/BioGRID) [PMID 26186194, 28514442]; OXA1L (BioGRID) [PMID 20601428]; PDHA1 (BioGRID) [PMID 34079125]; PMPCA (BioGRID) [PMID 32877691]; PMPCB (BioGRID) [PMID 32877691]; PRKCZ (BioGRID) [PMID 29491746]; PTCD3 (IntAct) [PMID 32737313]; RAB11FIP1 (BioGRID) [PMID 35831314].
MRPL48 interacts with RBMS2 (BioGRID) [PMID 33961781]; RBMS3 (BioGRID) [PMID 33961781]; RDH13 (IntAct) [PMID 23260140]; RHOG (BioGRID) [PMID 31871319]; RIPK4 (IntAct/BioGRID) [PMID 26972000]; RNF2 (BioGRID) [PMID 24457600]; RPL10 (IntAct/BioGRID) [PMID 26496610, 33961781]; RPL13 (IntAct/BioGRID) [PMID 26186194, 28514442, 33961781]; RPL13A (BioGRID) [PMID 33961781]; RPL17 (BioGRID) [PMID 33961781]; RPL18 (IntAct/BioGRID) [PMID 28514442]; RPL19 (BioGRID) [PMID 33961781]; RPL23A (BioGRID) [PMID 33961781]; RPL35 (BioGRID) [PMID 33961781]; RPL37 (BioGRID) [PMID 33961781]; RPN2 (BioGRID) [PMID 36168628]; RPS8 (BioGRID) [PMID 33961781]; RPUSD4 (BioGRID) [PMID 32877691]; SAE1 (BioGRID) [PMID 35831314]; SDHB (BioGRID) [PMID 26344197]; SLC25A5 (IntAct) [PMID 23260140]; SLC25A6 (IntAct) [PMID 23260140]; SLIRP (BioGRID) [PMID 32877691]; SMIM20 (IntAct) [PMID 23260140]; SNRNP70 (BioGRID) [PMID 29802200].
MRPL48 interacts with SRSF3 (BioGRID) [PMID 33961781]; SRSF7 (BioGRID) [PMID 33961781]; SSBP1 (BioGRID) [PMID 32877691]; SURF1 (IntAct) [PMID 23260140]; TACO1 (BioGRID) [PMID 32877691]; TARDBP (BioGRID) [PMID 20020773]; TBRG4 (BioGRID) [PMID 32877691]; TFAM (BioGRID) [PMID 32877691]; TIMM21 (IntAct) [PMID 23260140]; TMEM223 (IntAct) [PMID 23260140]; TRIM67 (BioGRID) [PMID 36215168]; TRUB2 (BioGRID) [PMID 32877691]; TSFM (BioGRID) [PMID 32877691]; TUFM (BioGRID) [PMID 32877691]; VWA8 (BioGRID) [PMID 32877691]; YBX1 (IntAct) [PMID 22118625]; ZNF574 (BioGRID) [PMID 33961781]; ZRANB1 (BioGRID) [PMID 35944360].
MRPL48 is in a complex with DAP3 (CORUM) [PMID 14681386]; GADD45GIP1 (IntAct) [PMID 14681455, 25838379, 26789594, 27023846]; KGD4 (CORUM) [PMID 14681386]; LACTB (CORUM) [PMID 14681386]; MRPL1 (IntAct/CORUM) [PMID 14681386, 14681455, 25838379, 26789594, 27023846]; MRPL10 (IntAct/CORUM) [PMID 14681386, 14681455, 25838379, 26789594, 27023846]; MRPL11 (IntAct/CORUM) [PMID 14681386, 14681455, 25838379, 26789594, 27023846]; MRPL12 (IntAct/CORUM) [PMID 14681386, 14681455, 25838379, 26789594, 27023846]; MRPL13 (IntAct/CORUM) [PMID 14681386, 14681455, 25838379, 26789594, 27023846]; MRPL14 (IntAct/CORUM) [PMID 14681386, 14681455, 25838379, 26789594, 27023846]; MRPL15 (IntAct/CORUM) [PMID 14681386, 14681455, 25838379, 26789594, 27023846]; MRPL16 (IntAct/CORUM) [PMID 14681386, 14681455, 25838379, 26789594, 27023846]; MRPL17 (IntAct/CORUM) [PMID 14681386, 14681455, 25838379, 26789594, 27023846]; MRPL18 (IntAct/CORUM) [PMID 14681386, 14681455, 25838379, 26789594, 27023846]; MRPL19 (IntAct/CORUM) [PMID 14681386, 14681455, 25838379, 26789594, 27023846]; MRPL2 (IntAct/CORUM) [PMID 14681386, 14681455, 25838379, 26789594, 27023846]; MRPL20 (IntAct/CORUM) [PMID 14681386, 14681455, 25838379, 26789594, 27023846]; MRPL21 (IntAct/CORUM) [PMID 14681386, 14681455, 25838379, 26789594, 27023846]; MRPL22 (IntAct/CORUM) [PMID 14681386, 14681455, 25838379, 26789594, 27023846]; MRPL23 (IntAct/CORUM) [PMID 14681386, 14681455, 25838379, 26789594, 27023846]; MRPL24 (IntAct/CORUM) [PMID 14681386, 14681455, 25838379, 26789594, 27023846]; MRPL27 (IntAct/CORUM) [PMID 14681386, 14681455, 25838379, 26789594, 27023846]; MRPL28 (IntAct/CORUM) [PMID 14681386, 14681455, 25838379, 26789594, 27023846]; MRPL3 (IntAct/CORUM) [PMID 14681386, 14681455, 25838379, 26789594, 27023846]; MRPL30 (IntAct/CORUM) [PMID 14681386, 14681455, 25838379, 26789594, 27023846].
MRPL48 is in a complex with MRPL32 (IntAct/CORUM) [PMID 14681386, 14681455, 25838379, 26789594, 27023846]; MRPL33 (IntAct/CORUM) [PMID 14681386, 14681455, 25838379, 26789594, 27023846]; MRPL34 (IntAct/CORUM) [PMID 14681386, 14681455, 25838379, 26789594, 27023846]; MRPL35 (IntAct/CORUM) [PMID 14681386, 14681455, 25838379, 26789594, 27023846]; MRPL36 (IntAct/CORUM) [PMID 14681386, 14681455, 25838379, 26789594, 27023846]; MRPL37 (IntAct/CORUM) [PMID 14681386, 14681455, 25838379, 26789594, 27023846]; MRPL38 (IntAct/CORUM) [PMID 14681386, 14681455, 25838379, 26789594, 27023846]; MRPL39 (IntAct/CORUM) [PMID 14681386, 14681455, 25838379, 26789594, 27023846]; MRPL4 (IntAct/CORUM) [PMID 14681386, 14681455, 25838379, 26789594, 27023846]; MRPL40 (IntAct/CORUM) [PMID 14681386, 14681455, 25838379, 26789594, 27023846]; MRPL41 (IntAct/CORUM) [PMID 14681386, 14681455, 25838379, 26789594, 27023846]; MRPL42 (IntAct/CORUM) [PMID 14681386, 14681455, 25838379, 26789594, 27023846]; MRPL43 (IntAct/CORUM) [PMID 14681386, 14681455, 25838379, 26789594, 27023846]; MRPL44 (IntAct/CORUM) [PMID 14681386, 14681455, 25838379, 26789594, 27023846]; MRPL45 (IntAct/CORUM) [PMID 14681386, 14681455, 25838379, 26789594, 27023846]; MRPL46 (IntAct/CORUM) [PMID 14681386, 14681455, 25838379, 26789594, 27023846]; MRPL47 (IntAct/CORUM) [PMID 14681386, 14681455, 25838379, 26789594, 27023846]; MRPL49 (IntAct/CORUM) [PMID 14681386, 14681455, 25838379, 26789594, 27023846]; MRPL50 (IntAct/CORUM) [PMID 14681386, 14681455, 25838379, 26789594, 27023846]; MRPL51 (IntAct/CORUM) [PMID 14681386, 14681455, 25838379, 26789594, 27023846]; MRPL52 (IntAct/CORUM) [PMID 14681386, 14681455, 25838379, 26789594, 27023846]; MRPL53 (IntAct/CORUM) [PMID 14681386, 14681455, 25838379, 26789594, 27023846]; MRPL54 (IntAct/CORUM) [PMID 14681386, 14681455, 25838379, 26789594, 27023846]; MRPL55 (IntAct/CORUM) [PMID 14681386, 14681455, 25838379, 26789594, 27023846]; MRPL57 (IntAct) [PMID 14681455, 25838379, 26789594, 27023846].
MRPL48 is in a complex with MRPL58 (IntAct) [PMID 14681455, 25838379, 26789594, 27023846]; MRPL9 (IntAct/CORUM) [PMID 14681386, 14681455, 25838379, 26789594, 27023846]; MRPS10 (CORUM) [PMID 14681386]; MRPS11 (CORUM) [PMID 14681386]; MRPS12 (CORUM) [PMID 14681386]; MRPS14 (CORUM) [PMID 14681386]; MRPS15 (CORUM) [PMID 14681386]; MRPS16 (CORUM) [PMID 14681386]; MRPS17 (CORUM) [PMID 14681386]; MRPS18A (IntAct/CORUM) [PMID 14681386, 14681455, 25838379, 26789594, 27023846]; MRPS18B (CORUM) [PMID 14681386]; MRPS18C (CORUM) [PMID 14681386]; MRPS2 (CORUM) [PMID 14681386]; MRPS21 (CORUM) [PMID 14681386]; MRPS22 (CORUM) [PMID 14681386]; MRPS23 (CORUM) [PMID 14681386]; MRPS24 (CORUM) [PMID 14681386]; MRPS25 (CORUM) [PMID 14681386]; MRPS26 (CORUM) [PMID 14681386]; MRPS27 (CORUM) [PMID 14681386]; MRPS28 (CORUM) [PMID 14681386]; MRPS30 (IntAct/CORUM) [PMID 14681386, 14681455, 25838379, 26789594, 27023846]; MRPS31 (CORUM) [PMID 14681386]; MRPS33 (CORUM) [PMID 14681386]; MRPS34 (CORUM) [PMID 14681386].
MRPL48 is in a complex with MRPS35 (CORUM) [PMID 14681386]; MRPS5 (CORUM) [PMID 14681386]; MRPS6 (CORUM) [PMID 14681386]; MRPS7 (CORUM) [PMID 14681386]; MRPS9 (CORUM) [PMID 14681386].